Organism: Mus musculus
Source: miEAA, GO Annotations indirect mature

microRNAs (113):
mmu-miR-101a-3p, mmu-miR-101b-3p, mmu-miR-1187, mmu-miR-1192, mmu-miR-1198-5p, mmu-miR-124-3p, mmu-miR-124-5p, mmu-miR-125b-5p, mmu-miR-126a-3p, mmu-miR-126a-5p, mmu-miR-128-3p, mmu-miR-129-1-3p, mmu-miR-129-2-3p, mmu-miR-129-5p, mmu-miR-142a-3p, mmu-miR-144-3p, mmu-miR-150-5p, mmu-miR-155-5p, mmu-miR-15a-5p, mmu-miR-15b-5p, mmu-miR-16-5p, mmu-miR-181a-5p, mmu-miR-181d-5p, mmu-miR-1896, mmu-miR-18a-5p,
mmu-miR-1907, mmu-miR-1929-5p, mmu-miR-1931, mmu-miR-1958, mmu-miR-195a-5p, mmu-miR-199a-3p, mmu-miR-19a-3p, mmu-miR-19b-3p, mmu-miR-204-5p, mmu-miR-212-3p, mmu-miR-216a-5p, mmu-miR-216b-5p, mmu-miR-22-3p, mmu-miR-223-3p, mmu-miR-24-3p, mmu-miR-26a-5p, mmu-miR-27a-3p, mmu-miR-27b-3p, mmu-miR-290a-5p, mmu-miR-292a-5p, mmu-miR-297b-3p, mmu-miR-29a-3p, mmu-miR-3059-5p, mmu-miR-3064-5p, mmu-miR-3065-5p,
mmu-miR-3085-3p, mmu-miR-30c-5p, mmu-miR-322-5p, mmu-miR-323-3p, mmu-miR-324-3p, mmu-miR-329-3p, mmu-miR-335-3p, mmu-miR-339-5p, mmu-miR-340-5p, mmu-miR-342-3p, mmu-miR-344d-3p, mmu-miR-344e-3p, mmu-miR-34a-3p, mmu-miR-34a-5p, mmu-miR-34b-5p, mmu-miR-362-3p, mmu-miR-369-3p, mmu-miR-374b-5p, mmu-miR-375-3p, mmu-miR-410-3p, mmu-miR-425-5p, mmu-miR-433-3p, mmu-miR-450b-5p, mmu-miR-451a, mmu-miR-452-5p,
mmu-miR-465a-5p, mmu-miR-465b-5p, mmu-miR-465c-5p, mmu-miR-466a-3p, mmu-miR-466a-5p, mmu-miR-466d-3p, mmu-miR-466d-5p, mmu-miR-466e-3p, mmu-miR-466e-5p, mmu-miR-466f-3p, mmu-miR-466h-5p, mmu-miR-466i-3p, mmu-miR-466i-5p, mmu-miR-466j, mmu-miR-466k, mmu-miR-466l-5p, mmu-miR-466m-3p, mmu-miR-466m-5p, mmu-miR-466n-3p, mmu-miR-466n-5p, mmu-miR-466o-3p, mmu-miR-466p-5p, mmu-miR-467f, mmu-miR-467g, mmu-miR-495-3p,
mmu-miR-497a-5p, mmu-miR-503-5p, mmu-miR-511-3p, mmu-miR-669m-3p, mmu-miR-669m-5p, mmu-miR-679-3p, mmu-miR-690, mmu-miR-712-5p, mmu-miR-759, mmu-miR-875-3p, mmu-miR-875-5p, mmu-miR-877-5p, mmu-miR-9-5p

microRNA set: myeloid cell differentiation (GO:0030099)
